microRNA set: GO0030335 positive regulation of cell migration
Species: Rattus norvegicus
Database: miEAA, miRWalk GO mature

microRNAs (11):
- rno-miR-124-3p
- rno-miR-133a-3p
- rno-miR-133b-3p
- rno-miR-144-3p
- rno-miR-23b-3p
- rno-miR-290
- rno-miR-29b-3p
- rno-miR-320-3p
- rno-miR-34a-5p
- rno-miR-378a-3p
- rno-miR-9a-5p
